# G protein-coupled receptor signaling pathway

Organism: Candida tropicalis MYA-3404
Source: Gene Ontology annotations
Aspect: biological process
Evidence codes: IEA electronic annotation

The series of molecular signals initiated by a ligand binding to its receptor, in which the activated receptor promotes the exchange of GDP for GTP on the alpha-subunit of an associated heterotrimeric G-protein complex. The GTP-bound activated alpha-G-protein then dissociates from the beta- and gamma-subunits to further transmit the signal within the cell. The pathway begins with receptor-ligand interaction, and ends with regulation of a downstream cellular process. The pathway can start from the plasma membrane, Golgi or nuclear membrane.

Genes annotated directly: acts upstream of or within, IEA (8):
- STE18 (Ste18p)
- ASC1 (40S ribosomal protein RACK1)
- STE3 (Ste3p)
- LRG1 (Lrg1p)
- GPA2 (guanine nucleotide-binding protein subunit alpha)
- STE2 (alpha-factor pheromone receptor)
- CAG1 (guanine nucleotide-binding protein subunit alpha)
- GPR1 (Gpr1p)

Further genes annotated to more specific terms (1):
- CSC25 (Ras family guanine nucleotide exchange factor)

Identifier: GO:0007186
Synonyms: G protein coupled receptor protein signaling pathway; G protein coupled receptor protein signalling pathway; G-protein coupled receptor protein signal transduction; G-protein coupled receptor protein signaling pathway; G-protein coupled receptor signalling pathway; G-protein-coupled receptor protein signalling pathway
Parent terms: is a signal transduction
Child terms with annotated genes: adenylate cyclase-modulating G protein-coupled receptor signaling pathway (2)
